# protein disulfide isomerase activity

Organism: Arabidopsis thaliana
Source: Gene Ontology annotations
Aspect: molecular function
Evidence codes: IBA biological aspect of ancestor; IDA direct assay; IEA electronic annotation; ISS sequence or structural similarity

Catalysis of the rearrangement of both intrachain and interchain disulfide bonds in proteins.

Genes annotated directly (18):
- CXXS1 (C-terminal cysteine residue is changed to a serine 1): enables, IDA PMID:18384502
- CXXS2 (C-terminal cysteine residue is changed to a serine 2): enables, IDA PMID:18384502
- LQY1 (DnaJ/Hsp40 cysteine-rich domain superfamily protein): enables, IDA PMID:21586683; IEA; IBA
- PDIL1-1 (PDI-like 1-1): enables, IEA; IBA; ISS PMID:18574595
- PDIL1-2 (PDI-like 1-2): enables, IDA PMID:24684167; IEA; IBA; ISS PMID:18574595
- PDIL1-3 (PDI-like 1-3): enables, IEA; IBA; ISS PMID:18574595
- PDIL1-4 (PDI-like 1-4): enables, IEA; IBA; ISS PMID:18574595
- PDIL1-5 (PDI-like 1-5): enables, IEA; IBA; ISS PMID:18574595
- PDIL1-6 (PDI-like 1-6): enables, IEA; IBA; ISS PMID:18574595
- PDIL2-2 (PDI-like 2-2): enables, IEA; ISS PMID:18574595
- PDIL2-3 (PDI-like 2-3): enables, IEA; ISS PMID:18574595
- PDIL5-1 (PDI-like 5-1): enables, IBA
- PDIL5-2 (PDI-like 5-2): enables, IBA; ISS PMID:18574595
- PDIL5-3 (PDI-like 5-3): enables, ISS PMID:18574595
- PDIL5-4 (PDI-like 5-4): enables, ISS PMID:18574595
- PTAC5 (plastid transcriptionally active 5): enables, IDA PMID:23922206; IEA; IBA
- SCO2 (protein disulfide isomerase): enables, IDA PMID:17921316; IEA; IBA
- UNE5 (thioredoxin family protein): enables, IEA; IBA; ISS PMID:18574595

Identifier: GO:0003756
Synonyms: disulphide bond formation; protein disulfide-isomerase; protein disulphide isomerase activity; protein thiol-disulfide exchange; protein thiol-disulphide exchange
Parent terms: is a intramolecular oxidoreductase activity, transposing S-S bonds; is a catalytic activity, acting on a protein
